GO term: negative regulation of retrograde transport, endosome to Golgi
Species: Gallus gallus
Database: Gene Ontology annotations
Description: Any process that stops, prevents or reduces the frequency, rate or extent of retrograde transport, endosome to Golgi.
Identifier: GO:1905280
Synonyms: down regulation of retrograde (endosome to Golgi) transport; down regulation of retrograde transport, endosome to Golgi; down-regulation of retrograde (endosome to Golgi) transport; down-regulation of retrograde transport, endosome to Golgi; downregulation of retrograde (endosome to Golgi) transport; downregulation of retrograde transport, endosome to Golgi
Parent terms: is a negative regulation of intracellular transport; is a regulation of retrograde transport, endosome to Golgi
Regulates: negatively regulates retrograde transport, endosome to Golgi
Aspect: biological process
Evidence codes: IEA electronic annotation

Genes annotated directly (1):
- ARFIP1 (ADP ribosylation factor interacting protein 1): involved in, IEA
